CoA-transferase activity
Caenorhabditis elegans, Gene Ontology annotations

Catalysis of the transfer of a coenzyme A (CoA) group from one compound (donor) to another (acceptor).

Identifier: GO:0008410
Parent terms: is a transferase activity, transferring sulphur-containing groups
Child terms with annotated genes: succinyl-CoA:3-oxo-acid CoA-transferase activity (1); acetate CoA-transferase activity (2)
Aspect: molecular function
Evidence codes: IEA electronic annotation

Genes annotated directly (3):
- acer-1 (Acetyl-CoA hydrolase): enables, IEA
- C05C10.3 (putative succinyl-CoA:3-ketoacid coenzyme A transferase, mitochondrial): enables, IEA
- ZK1320.9 (Acetyl-CoA hydrolase): enables, IEA
